# platelet dense tubular network membrane (GO:0031095)

Organism: Mus musculus
Source: miEAA, GO Annotations indirect mature

microRNAs (5):
mmu-miR-669f-3p, mmu-miR-467f, mmu-miR-568, mmu-miR-136-5p, mmu-miR-466f-3p
